Bovichtus variegatus: curated Gene Ontology annotations
Source: UniProt-GOA
Evidence codes: ISS sequence or structural similarity

pronephric nephron development (biological process, GO:0039019)
- sec61a (Protein transport protein Sec61 subunit alpha): involved in, ISS

protein targeting to ER (biological process, GO:0045047)
- sec61a: involved in, ISS

endoplasmic reticulum membrane (cellular component, GO:0005789)
- sec61a: located in, ISS
